Organism: Macaca mulatta
Source: Gene Ontology annotations
Aspect: biological process
Evidence codes: IBA biological aspect of ancestor; IEA electronic annotation

Genes annotated directly (2):
- PMM1 (phosphomannomutase 1): involved in, IEA; IBA
- PMM2 (phosphomannomutase 2): involved in, IBA

Genes annotated directly: involved in, IEA (5):
- MAN2A2 (mannosidase alpha class 2A member 2)
- MAN2C1 (mannosidase alpha class 2C member 1)
- MAN2B1 (mannosidase alpha class 2B member 1)
- MAN2B2 (mannosidase alpha class 2B member 2)
- MAN2A1 (mannosidase alpha class 2A member 1)

Further genes annotated to more specific terms (1):
- MPI

GO term: mannose metabolic process
The chemical reactions and pathways involving mannose, the aldohexose manno-hexose, the C-2 epimer of glucose. The D-(+)-form is widely distributed in mannans and hemicelluloses and is of major importance in the core oligosaccharide of N-linked oligosaccharides of glycoproteins.
Identifier: GO:0006013
Synonyms: mannose metabolism
Parent terms: is a hexose metabolic process
Child terms with annotated genes: mannose catabolic process (1)
